Long non-coding RNAs (part 3 of 3)
Homo sapiens, HGNC gene groups

Long non-coding RNAs are defined as any genes that produce transcripts of over 200 nucleotides in length which do not appear to be translated. Wherever possible, the HGNC names these genes based on a key function or characteristic of the encoded RNA. Where no other information is available at the time of naming, we assign a systematic nomenclature as shown in the gene subgroups below. References: PMID:32090359, PMID:35880706.

Identifier: HGNC group 788
Parent terms: subgroup of Non-coding RNAs
Child terms with annotated genes: MicroRNA non-coding host genes (MIR#HG) (101); Small nucleolar RNA non-coding host genes (SNHG) (37); Long intergenic non-protein coding RNAs (LINC) (2379); Antisense RNAs (2698); Overlapping transcripts (25); Intronic transcripts (136); Divergent transcripts (701); Long non-coding RNAs with non-systematic symbols (529); Long non-coding RNAs with FAM root symbol (FAM) (101)

Antisense RNAs, continued:
SCTR-AS1, SCUBE1-AS1, SCUBE1-AS2, SCUBE3-AS1, SDAD1-AS1, SDCBP2-AS1, SDK1-AS1, SDK2-AS1, SEC23A-AS1, SEC24B-AS1, SEC62-AS1, SELENOO-AS1, SEMA3B-AS1, SEMA3F-AS1, SEMA5A-AS1, SEMA5A-AS2, SEMA5A-AS3, SEMA5A-AS4, SEMA6A-AS1, SEMA6A-AS2, SEPTIN11-AS1, SEPTIN4-AS1, SERINC5-AS1, SERPINB9-AS1, SERTAD2-AS1,
SERTAD3-AS1, SERTAD4-AS1, SETD4-AS1, SEZ6L-AS1, SFSWAP-AS1, SFTPD-AS1, SGMS1-AS1, SGO1-AS1, SGSM2-AS1, SGSM3-AS1, SH3BP5-AS1, SH3D19-AS1, SH3GL1-AS1, SH3PXD2A-AS1, SH3RF1-AS1, SH3RF3-AS1, SHANK2-AS1, SHANK2-AS3, SHROOM3-AS1, SHROOM3-AS2, SIAH2-AS1, SIDT1-AS1, SIGLEC10-AS1, SIGLEC10-AS2, SIL1-AS1,
SIM1-AS1, SIPA1L1-AS1, SIRPG-AS1, SIRT1-AS, SIX3-AS1, SKAP1-AS1, SKAP1-AS2, SKOR1-AS1, SLC10A7-AS1, SLC12A5-AS1, SLC12A7-AS1, SLC12A9-AS1, SLC14A2-AS1, SLC16A1-AS1, SLC16A12-AS1, SLC18A2-AS1, SLC1A2-AS1, SLC1A2-AS2, SLC1A3-AS1, SLC24A3-AS1, SLC24A3-AS2, SLC25A21-AS1, SLC25A21-AS2, SLC25A25-AS1, SLC25A29-AS1,
SLC25A30-AS1, SLC25A34-AS1, SLC25A48-AS1, SLC25A48-AS2, SLC25A5-AS1, SLC26A4-AS1, SLC26A5-AS1, SLC26A9-AS1, SLC28A2-AS1, SLC28A3-AS1, SLC2A9-AS1, SLC2A9-AS2, SLC2A9-AS3, SLC30A4-AS1, SLC35F3-AS1, SLC35F4-AS1, SLC38A2-AS1, SLC38A4-AS1, SLC39A12-AS1, SLC39A13-AS1, SLC44A3-AS1, SLC45A4-AS1, SLC45A4-AS2, SLC46A2-AS1, SLC49A3-AS1,
SLC4A4-AS1, SLC4A4-AS2, SLC4A8-AS1, SLC5A4-AS1, SLC60A1-AS1, SLC67A1-AS, SLC6A1-AS1, SLC6A12-AS1, SLC6A17-AS1, SLC71A1-AS1, SLC7A10-AS1, SLC7A11-AS1, SLC7A11-AS2, SLC7A14-AS1, SLC7A5-AS1, SLC8A1-AS1, SLC9A3-AS1, SLC9A3-AS2, SLC9A3R1-AS1, SLC9A9-AS1, SLC9A9-AS2, SLCO4A1-AS1, SLCO4A1-AS2, SLCO5A1-AS1, SLFNL1-AS1,
SLIT1-AS1, SLIT2-AS1, SLIT3-AS1, SLIT3-AS2, SLURP2-AS1, SMAD1-AS1, SMAD1-AS2, SMAD3-AS1, SMAD5-AS1, SMARCA2-AS1, SMARCA5-AS1, SMARCAL1-AS1, SMG6-AS1, SMG7-AS1, SMIM10L2B-AS1, SMIM15-AS1, SMIM2-AS1, SMIM20-AS1, SMIM29-AS1, SMIM41-AS1, SMN1-AS1, SMN2-AS1, SMR3A-AS1, SMUG1-AS1, SMYD3-AS1,
SNAI3-AS1, SNAP25-AS1, SNAP47-AS1, SNCA-AS1, SNCAIP-AS1, SNCAIP-AS2, SNCAIP-AS3, SNCAIP-AS4, SNED1-AS1, SNRK-AS1, SNTB1-AS1, SNTB1-AS2, SNTG2-AS1, SNX10-AS1, SNX2-AS1, SNX29-AS1, SNX29-AS2, SNX29-AS3, SNX9-AS1, SOCS2-AS1, SORBS2-AS1, SORBS2-AS2, SORCS3-AS1, SORD-AS1, SORD-AS2,
SORL1-AS1, SOWAHB-AS1, SOX1-AS1, SOX21-AS1, SOX5-AS1, SOX7-AS1, SOX9-AS1, SP2-AS1, SPACA6-AS1, SPAG5-AS1, SPARCL1-AS1, SPART-AS1, SPATA13-AS1, SPATA17-AS1, SPATA3-AS1, SPATA8-AS1, SPCS3-AS1, SPDYE1-AS1, SPEN-AS1, SPIN4-AS1, SPINT1-AS1, SPNS2-AS1, SPOCK1-AS1, SPOCK3-AS1, SPON1-AS1,
SPON2-AS1, SPRY4-AS1, SPTBN1-AS1, SPTBN1-AS2, SRCAP-AS1, SRD5A3-AS1, SREBF2-AS1, SRGAP2-AS1, SRGAP3-AS1, SRGAP3-AS2, SRGAP3-AS3, SRGAP3-AS4, SRI-AS1, SRP54-AS1, SRPK2-AS1, SRRM2-AS1, SRRM4-AS1, SSBP2-AS1, SSBP3-AS1, SSBP3-AS2, SSH2-AS1, SSPN-AS1, SSTR5-AS1, SSU72-AS1, ST18-AS1,
ST18-AS2, ST18-AS3, ST20-AS1, ST3GAL3-AS1, ST3GAL5-AS1, ST3GAL6-AS1, ST7-AS1, ST7-AS2, ST8SIA6-AS1, STAB2-AS1, STAG2-AS1, STAM-AS2, STARD13-AS, STARD4-AS1, STARD7-AS1, STAT4-AS1, STAU2-AS1, STEAP1B-AS1, STEAP2-AS1, STEAP3-AS1, STIM1-AS1, STIM2-AS1, STK24-AS1, STK32A-AS1, STK32B-AS1,
STPG2-AS1, STPG3-AS1, STT3A-AS1, STX18-AS1, STXBP5-AS1, SUCLA2-AS1, SUGCT-AS1, SV2C-AS1, SV2C-AS2, SVIL-AS1, SYBU-AS1, SYMPK-AS1, SYN3-AS1, SYNE1-AS1, SYNE1-AS2, SYNE3-AS1, SYNGAP1-AS1, SYNM-AS1, SYNM-AS2, SYNPO2-AS1, SYNPO2L-AS1, SYNPR-AS1, SYP-AS1, SYT1-AS1, SYT13-AS1,
SYT15-AS1, SYT2-AS1, SYT9-AS1, SZT2-AS1, TAB2-AS1, TAB3-AS1, TAB3-AS2, TAC4-AS1, TACR1-AS1, TACR3-AS1, TAF1A-AS1, TAFA5-AS1, TAGAP-AS1, TAMALIN-AS1, TANGO2-AS1, TANK-AS1, TAPT1-AS1, TAT-AS1, TAX1BP1-AS1, TBC1D1-AS1, TBC1D22A-AS1, TBC1D26-AS1, TBC1D8-AS1, TBC1D9-AS1, TBC1D9-AS2,
TBL1XR1-AS1, TBX18-AS1, TBX2-AS1, TBX3-AS1, TBX5-AS1, TCEAL3-AS1, TCERG1L-AS1, TCF4-AS1, TCF4-AS2, TDH-AS1, TDRD6-AS1, TDRKH-AS1, TEAD1-AS1, TEAD2-AS1, TEC-AS1, TEDC2-AS1, TENM2-AS1, TENM2-AS2, TENM2-AS3, TENM2-AS4, TENM3-AS1, TENM3-AS3, TENM4-AS1, TENT2-AS1, TEPSIN-AS1,
TERT-AS1, TESC-AS1, TET2-AS1, TEX12-AS1, TEX26-AS1, TEX26-AS2, TEX36-AS1, TFAP2A-AS1, TFAP2A-AS2, TFAP2E-AS1, TFEB-AS1, TGFB2-AS1, TGFB3-AS1, TGFBRAP1-AS1, THAP6-AS1, THAP7-AS1, THAP9-AS1, THBS1-AS1, THBS2-AS1, THBS3-AS1, THBS4-AS1, THOC3-AS1, THOC7-AS1, THRB-AS1, THRB-AS2,
THSD4-AS1, THSD4-AS2, THUMPD3-AS1, THY1-AS1, TIAM1-AS1, TICAM2-AS1, TIFAB-AS1, TINAG-AS1, TIPARP-AS1, TIRAP-AS1, TLR8-AS1, TM4SF1-AS1, TM4SF18-AS1, TM4SF19-AS1, TM7SF3-AS1, TMA16-AS1, TMC3-AS1, TMC5-AS1, TMCC2-AS1, TMCO1-AS1, TMEM108-AS1, TMEM131L-AS1, TMEM132D-AS1, TMEM132D-AS2, TMEM139-AS1,
TMEM147-AS1, TMEM150C-AS1, TMEM154-AS1, TMEM154-AS2, TMEM184B-AS1, TMEM202-AS1, TMEM212-AS1, TMEM220-AS1, TMEM246-AS1, TMEM254-AS1, TMEM26-AS1, TMEM44-AS1, TMEM44-AS2, TMEM51-AS1, TMEM51-AS2, TMEM72-AS1, TMEM92-AS1, TMEM9B-AS1, TMLHE-AS1, TMOD1-AS1, TMPO-AS1, TMPRSS6-AS1, TMSB15B-AS1, TMX4-AS1, TNFAIP8-AS1,
TNFRSF10A-AS1, TNFRSF10B-AS1, TNFRSF14-AS1, TNK2-AS1, TNRC18-AS1, TNS1-AS1, TNS2-AS1, TOB1-AS1, TOM1L2-AS1, TONSL-AS1, TP73-AS2, TP73-AS3, TPBGL-AS1, TPM1-AS, TPPP-AS1, TPRG1-AS1, TPRG1-AS2, TPT1-AS1, TPTE2-AS1, TRABD-AS1, TRABD2B-AS1, TRAF3IP2-AS1, TRAM1L1-AS1, TRAM2-AS1, TRAPPC12-AS1,
TRD-AS1, TRDN-AS1, TRG-AS1, TRHDE-AS1, TRIM11-AS1, TRIM2-AS1, TRIM31-AS1, TRIM41-AS1, TRIM52-AS1, TRIM67-AS1, TRIM7-AS1, TRIM7-AS2, TRIO-AS1, TRIP10-AS1, TRIQK-AS1, TRMT2B-AS1, TRMT44-AS1, TROAP-AS1, TRPC3-AS1, TRPC7-AS1, TRPC7-AS2, TRPM1-AS1, TRPM2-AS, TRPS1-AS1, TSBP1-AS1,
TSC22D1-AS1, TSHR-AS1, TSHZ2-AS1, TSHZ3-AS1, TSKU-AS1, TSPAN11-AS1, TSPAN14-AS1, TSPAN16-AS1, TSPAN18-AS1, TSPAN5-AS1, TSPEAR-AS1, TSPOAP1-AS1, TTBK2-AS1, TTC21B-AS1, TTC23-AS1, TTC23L-AS1, TTC28-AS1, TTC29-AS1, TTC3-AS1, TTC36-AS1, TTC39A-AS1, TTC39C-AS1, TTC7B-AS1, TTC7B-AS2, TTC7B-AS3,
TTLL1-AS1, TTLL10-AS1, TTN-AS1, TUB-AS1, TUBA1B-AS1, TUBA1C-AS1, TXNDC11-AS1, TXNDC12-AS1, TXNDC15-AS1, TXNRD1-AS1, U2SURP-AS1, UBAC2-AS1, UBB-AS1, UBE2D3-AS1, UBE2E1-AS1, UBE2I-AS1, UBE2Q1-AS1, UBE2R2-AS1, UBE2V2-AS1, UBOX5-AS1, UBQLN1-AS1, UBXN7-AS1, UCA1-AS1, UCKL1-AS1, UFD1-AS1,
UFL1-AS1, UGDH-AS1, UGT2B11-AS1, UGT2B28-AS1, UGT2B7-AS1, UGT2B7-AS2, UGT8-AS1, UHRF2-AS1, UMODL1-AS1, UNC5B-AS1, UNC5C-AS1, UNKL-AS1, UPK1A-AS1, UQCRB-AS1, USH2A-AS1, USH2A-AS2, USP12-AS1, USP2-AS1, USP3-AS1, USP30-AS1, USP6NL-AS1, USP7-AS1, UST-AS1, UST-AS2, UXT-AS1,
VAC14-AS1, VAC14-AS2, VAMP1-AS1, VASH1-AS1, VAV3-AS1, VCAN-AS1, VDAC1-AS1, VIM-AS1, VIPR1-AS1, VLDLR-AS1, VPS13A-AS1, VPS45-AS1, VPS53-AS1, VPS9D1-AS1, VSIG10L-AS1, VWA5B1-AS1, VWA8-AS1, WAC-AS1, WARS1-AS1, WARS2-AS1, WASF3-AS1, WASHC5-AS1, WDFY3-AS1, WDFY3-AS2, WDR1-AS1,
WDR7-AS1, WDR81-AS1, WDR86-AS1, WEE2-AS1, WFS1-AS1, WIPF1-AS1, WNT5A-AS1, WRN-AS1, WT1-AS, WWC2-AS1, WWC2-AS2, WWC3-AS1, WWOX-AS1, WWOX-AS2, WWP1-AS1, WWTR1-AS1, XIAP-AS1, XIRP2-AS1, XKR4-AS1, XPC-AS1, XXYLT1-AS1, XXYLT1-AS2, YEATS2-AS1, YWHAH-AS1, ZBED3-AS1,
ZBED5-AS1, ZBTB11-AS1, ZBTB20-AS1, ZBTB20-AS2, ZBTB20-AS3, ZBTB20-AS4, ZBTB20-AS5, ZBTB46-AS1, ZBTB46-AS2, ZBTB47-AS1, ZBTB7C-AS1, ZBTB7C-AS2, ZCCHC10-AS1, ZEB1-AS1, ZEB2-AS1, ZFAT-AS1, ZFHX2-AS1, ZFHX3-AS1, ZFHX3-AS2, ZFHX3-AS3, ZFHX4-AS1, ZFP14-AS1, ZFPM1-AS1, ZFPM2-AS1, ZFR-AS1,
ZFX-AS1, ZFY-AS1, ZFYVE28-AS1, ZHX2-AS1, ZIC4-AS1, ZIM2-AS1, ZKSCAN7-AS1, ZMIZ1-AS1, ZMYM4-AS1, ZMYND10-AS1, ZNF114-AS1, ZNF133-AS1, ZNF143-AS1, ZNF205-AS1, ZNF213-AS1, ZNF217-AS1, ZNF22-AS1, ZNF225-AS1, ZNF232-AS1, ZNF248-AS1, ZNF252P-AS1, ZNF276-AS1, ZNF277-AS1, ZNF295-AS1, ZNF30-AS1,
ZNF32-AS1, ZNF32-AS2, ZNF337-AS1, ZNF341-AS1, ZNF350-AS1, ZNF385D-AS1, ZNF385D-AS2, ZNF407-AS1, ZNF433-AS1, ZNF436-AS1, ZNF45-AS1, ZNF451-AS1, ZNF460-AS1, ZNF473-AS1, ZNF474-AS1, ZNF497-AS1, ZNF497-AS2, ZNF503-AS1, ZNF503-AS2, ZNF516-AS1, ZNF519-AS1, ZNF528-AS1, ZNF529-AS1, ZNF536-AS1, ZNF555-AS1,
ZNF561-AS1, ZNF566-AS1, ZNF571-AS1, ZNF606-AS1, ZNF608-AS1, ZNF630-AS1, ZNF649-AS1, ZNF652-AS1, ZNF667-AS1, ZNF674-AS1, ZNF687-AS1, ZNF710-AS1, ZNF775-AS1, ZNF790-AS1, ZNF793-AS1, ZNF888-AS1, ZNRF3-AS1, ZRANB2-AS1, ZSCAN16-AS1, ZSCAN2-AS1, ZSCAN5A-AS1, ZSWIM4-AS1, ZSWIM8-AS1

Overlapping transcripts (25):
- ANXA2R-OT1 (ANXA2R overlapping transcript 1)
- BRCA1-OT1 (BRCA1 overlapping transcript 1)
- C21orf91-OT1 (C21orf91 overlapping transcript 1)
- C5-OT1 (C5 3' UTR overlapping transcript 1)
- CFAP184-OT1 (CFAP184 overlapping transcript 1)
- FOXL3-OT1 (FOXL3 overlapping transcript 1)
- HAPSTR2-OT1 (HAPSTR2 overlapping transcript 1)
- KBTBD11-OT1 (KBTBD11 overlapping transcript 1)
- KCNIP1-OT1 (KCNIP1 overlapping transcript 1)
- MACC1-OT1 (MACC1 3' UTR overlapping transcript 1)
- MSH2-OT1 (MSH2 overlapping transcript 1)
- MUC20-OT1 (MUC20 overlapping transcript)
- OR4M2-OT1 (OR4M2 overlapping transcript 1)
- PCBP2-OT1 (PCBP2 overlapping transcript 1)
- SLC9A3-OT1 (SLC9A3 3' UTR overlapping transcript 1)
- SLIRP-OT1 (SLIRP overlapping transcript 1)
- SOD2-OT1 (SOD2 overlapping transcript 1)
- SOX1-OT (SOX1 overlapping transcript)
- SOX2-OT (SOX2 overlapping transcript)
- SPANXA2-OT1 (SPANXA2 overlapping transcript 1)
- ST7-OT3 (ST7 overlapping transcript 3)
- ST7-OT4 (ST7 overlapping transcript 4)
- TGFB2-OT1 (TGFB2 overlapping transcript 1)
- VSTM2A-OT1 (VSTM2A overlapping transcript 1)
- WDR7-OT1 (WDR7 overlapping transcript 1)

Intronic transcripts (136):
- SMYD3-IT1 (SMYD3 intronic transcript 1)
- CACNA1C-IT3 (CACNA1C intronic transcript 3)
- ATP2B2-IT2 (ATP2B2 intronic transcript 2)
- WWTR1-IT1 (WWTR1 intronic transcript 1)
- ASAP1-IT2 (ASAP1 intronic transcript 2)
- SYNJ2-IT1 (SYNJ2 intronic transcript 1)
- NARF-IT1 (NARF intronic transcript 1)
- ARHGEF7-IT1 (ARHGEF7 intronic transcript 1)
- FBXO36-IT1 (FBXO36 intronic transcript 1)
- CAMTA1-IT1 (CAMTA1 intronic transcript 1)
- TSPAN9-IT1 (TSPAN9 intronic transcript 1)
- FNDC1-IT1 (FNDC1 intronic transcript 1)
- NRG1-IT3 (NRG1 intronic transcript 3)
- RASA2-IT1 (RASA2 intronic transcript 1)
- AGBL5-IT1 (AGBL5 intronic transcript 1)
- MAGI1-IT1 (MAGI1 intronic transcript 1)
- CPS1-IT1 (CPS1 intronic transcript 1)
- RASA3-IT1 (RASA3 intronic transcript 1)
- BACH1-IT1
- NRG1-IT1 (NRG1 intronic transcript 1)
- FAR1-IT1 (FAR1 intronic transcript 1)
- BACE2-IT1 (BACE2 intronic transcript 1)
- ARHGEF9-IT1 (ARHGEF9 intronic transcript 1)
- FTO-IT1 (FTO intronic transcript 1)
- N4BP2L2-IT2 (N4BPL2 intronic transcript 2)
- ITCH-IT1 (ITCH intronic transcript 1)
- DIP2A-IT1 (DIP2A intronic transcript 1)
- HS1BP3-IT1 (HS1BP3 intronic transcript 1)
- HLCS-IT1 (HLCS intronic transcript 1)
- AOAH-IT1 (AOAH intronic transcript 1)
- TRIM36-IT1 (TRIM36 intronic transcript 1)
- ASAP1-IT1 (ASAP1 intronic transcript 1)
- STX18-IT1 (STX18 intronic transcript 1)
- DHRSX-IT1 (DHRSX intronic transcript 1)
- DSCAM-IT1 (DSCAM intronic transcript 1)
- ARHGEF38-IT1 (ARHGEF38 intronic transcript 1)
- RHOA-IT1 (RHOA intronic transcript 1)
- ALMS1-IT1 (ALMS1 intronic transcript 1)
- KLF7-IT1 (KLF7 intronic transcript 1)
- SMG6-IT1 (SMG6 intronic transcript 1)
- DPYD-IT1 (DPYD intronic transcript 1)
- NPTN-IT1 (NPTN intronic transcript 1)
- KIRREL1-IT1 (KIRREL1 intronic transcript 1)
- ERI3-IT1 (ERI3 intronic transcript 1)
- TGFA-IT1 (TGFA intronic transcript 1)
- RABGAP1L-IT1 (RABGAP1L intronic transcript 1)
- ACAP2-IT1 (ACAP2 intronic transcript 1)
- DISC1-IT1 (DISC1 intronic transcript 1)
- ATG10-IT1 (ATG10 intronic transcript 1)
- KCND3-IT1 (KCND3 intronic transcript 1)
- SLC7A2-IT1
- TNR-IT1 (TNR intronic transcript 1)
- AMMECR1-IT1 (AMMECR1 intronic transcript 1)
- HEXD-IT1 (HEXD intronic transcript 1)
- TMEM212-IT1 (TMEM212 intronic transcript 1)
- THBS1-IT1 (THBS1 intronic transcript 1)
- ANKRD10-IT1 (ANKRD10 intronic transcript 1)
- VWC2L-IT1 (VWC2L intronic transcript 1)
- SLIT2-IT1 (SLIT2 intronic transcript 1)
- AGBL4-IT1 (AGBL4 intronic transcript 1)
- FOXP1-IT1 (FOXP1 intronic transcript 1)
- TTLL7-IT1 (TTLL7 intronic transcript 1)
- EIPR1-IT1 (EIPR1 intronic transcript 1)
- DAPK1-IT1 (DAPK1 intronic transcript 1)
- ERC2-IT1 (ERC2 intronic transcript 1)
- SMAD9-IT1 (SMAD9 intronic transcript 1)
- MLIP-IT1 (MLIP intronic transcript 1)
- BACH1-IT3 (BACH1 intronic transcript 3)
- RSF1-IT2 (RSF1 intronic transcript 2)
- LARGE-IT1 (LARGE intronic transcript 1)
- NCKAP5-IT1 (NCKAP5 intronic transcript 1)
- RPS6KA2-IT1 (RPS6KA2 intronic transcript 1)
- MAPT-IT1 (MAPT intronic transcript 1)
- ITPKB-IT1 (ITPKB intronic transcript 1)
- GPC5-IT1 (GPC5 intronic transcript 1)
- RNF216-IT1 (RNF216 intronic transcript 1)
- MAST4-IT1 (MAST4 intronic transcript 1)
- CACNA1C-IT1 (CACNA1C intronic transcript 1)
- DNM3-IT1 (DNM3 intronic transcript 1)
- ZNF346-IT1 (ZNF346 intronic transcript 1)
- ARHGAP22-IT1 (ARHGAP22 intronic transcript 1)
- ALG9-IT1 (ALG9 intronic transcript 1)
- MACROD2-IT1 (MACROD2 intronic transcript 1)
- PLCB1-IT1 (PLCB1 intronic transcript 1)
- AGAP1-IT1 (AGAP1 intronic transcript 1)
- WARS2-IT1 (WARS2 intronic transcript 1)
- AFF2-IT1 (AFF2 intronic transcript 1)
- NALF1-IT1 (NALF1 intronic transcript 1)
- ZDHHC20-IT1 (ZDHHC20 intronic transcript 1)
- BACH1-IT2 (BACH1 intronic transcript 2)
- PPP2R2B-IT1 (PPP2R2B intronic transcript 1)
- CDC42-IT1 (CDC42 intronic transcript 1)
- RSF1-IT1 (RSF1 intronic transcript 1)
- E2F3-IT1 (E2F3 intronic transcript 1)
- ZBTB40-IT1 (ZBTB40 intronic transcript 1)
- HECW1-IT1 (HECW1 intronic transcript 1)
- HAO2-IT1 (HAO2 intronic transcript 1)
- NAV2-IT1 (NAV2 intronic transcript 1)
- AKT3-IT1 (AKT3 intronic transcript 1)
- GRK5-IT1 (GRK5 intronic transcript 1)
- OPCML-IT1 (OPCML intronic transcript 1)
- ATP2B2-IT1 (ATP2B2 intronic transcript 1)
- SND1-IT1 (SND1 intronic transcript 1)
- BRWD1-IT1 (BRWD1 intronic transcript 1)
- BIN3-IT1 (BIN3 intronic transcript 1)
- FMR1-IT1 (FMR1 intronic transcript 1)
- HMBOX1-IT1 (HMBOX1 intronic transcript 1)
- ZNRF3-IT1 (ZNRF3 intronic transcript 1)
- ANKRD44-IT1 (ANKRD44 intronic transcript 1)
- RERG-IT1 (RERG intronic transcript 1)
- THRB-IT1 (THRB intronic transcript 1)
- DSCR4-IT1 (DSCR4 intronic transcript 1)
- GABPB1-IT1 (GABPB1 intronic transcript)
- SOS1-IT1 (SOS1 intronic transcript 1)
- SPRY4-IT1 (SPRY4 intronic transcript 1)
- GK-IT1 (GK intronic transcript 1)
- FGF14-IT1 (FGF14 intronic transcript 1)
- NTM-IT (NTM intronic transcript)
- KCNQ5-IT1 (KCNQ5 intronic transcript 1)
- ANP32A-IT1 (ANP32A intronic transcript 1)
- NEGR1-IT1 (NEGR1 intronic transcript 1)
- STARD13-IT1 (STARD13 intronic transcript 1)
- EPN2-IT1 (EPN2 intronic transcript 1)
- ST6GAL2-IT1 (ST6GAL2 intronic transcript 1)
- KCNIP4-IT1 (KCNIP4 intronic transcript 1)
- ASH1L-IT1 (ASH1L intronic transcript 1)
- SMIM2-IT1 (SMIM2 intronic transcript 1)
- KDM5C-IT1 (KDM5C intronic transcript 1)
- ARHGAP26-IT1 (ARHGAP26 intronic transcript 1)
- AGPAT4-IT1 (AGPAT4 intronic transcript 1)
- RUNX1-IT1 (RUNX1 intronic transcript 1)
- REV3L-IT1 (REV3L intronic transcript 1)
- RC3H1-IT1 (RC3H1 intronic transcript 1)
- OPCML-IT2 (OPCML intronic transcript 2)
- TCF7L1-IT1 (TCF7L1 intronic transcript 1)
- KCNH1-IT1 (KCNH1 intronic transcript 1)

Divergent transcripts (701):
IDH3B-DT, PTGES2-DT, HIVEP2-DT, SLC38A9-DT, VPS13B-DT, CD44-DT, GOT1-DT, GATD1-DT, DPH6-DT, CAMSAP1-DT, ADGRB3-DT, RICTOR-DT, ZBTB44-DT, DPH5-DT, JAKMIP1-DT, LLPH-DT, KCNIP4-DT, VIRMA-DT, MAGEA6-DT, YTHDC2-DT, RNF4-DT, TTC9-DT, AP1AR-DT, PIK3IP1-DT, ATP11B-DT,
KIF18B-DT, UVRAG-DT, RNF139-DT, MBTPS1-DT, PKD2-DT, ABLIM2-DT, PINX1-DT, MICB-DT, BOLA3-DT, DCTN6-DT, SPMAP2L-DT, TUBA3C-DT, UAP1-DT, KCTD13-DT, PLPP1-DT, GALNT7-DT, SLC25A28-DT, ZNF778-DT, FAM86B2-DT, PPM1L-DT, ZNF230-DT, TOX-DT, SQLE-DT, FBXO3-DT, LMNB1-DT,
SNRPA1-DT, SOD1-DT, RIC3-DT, FMNL1-DT, USP34-DT, SCD-DT, LRIG3-DT, CAMTA1-DT, NUBPL-DT, YTHDF3-DT, CFAP100-DT, CTCF-DT, TFIP11-DT, BMP2K-DT, PPP1R21-DT, ACOT12-DT, KLHDC7B-DT, MPC1-DT, PITX2-DT, BARX1-DT, MINDY2-DT, ZNRD2-DT, B3GAT1-DT, DDX19A-DT, PRR15-DT,
AFF4-DT, CDK13-DT, AVPR1B-DT, VOPP1-DT, EFCAB13-DT, ADD1-DT, GOLGA7B-DT, UBR5-DT, FIGNL2-DT, ELF2-DT, DHX35-DT, IRX2-DT, SUV39H2-DT, AFDN-DT, PDXP-DT, RNASEH1-DT, ZNF236-DT, CELF2-DT, ANKRD35-DT, ARB2A-DT, YAP1-DT, GTSE1-DT, UBE2E2-DT, DLX2-DT, UBE2E3-DT,
KCNQ5-DT, BSN-DT, NEMP2-DT, ATF6-DT, MOCS2-DT, DHCR24-DT, PBX3-DT, SMIM14-DT, ATP10D-DT, AGK-DT, MRPS35-DT, ZNF846-DT, RAB17-DT, COP1-DT, PRMT5-DT, SMARCAD1-DT, DUSP5-DT, ANKRD42-DT, GLCCI1-DT, FAM111A-DT, REL-DT, H2AZ2-DT, TMEM184C-DT, ATP13A3-DT, TMEM11-DT,
TRIM8-DT, ST8SIA4-DT, BTF3-DT, TMED2-DT, MRNIP-DT, FOXP1-DT, ZNF628-DT, TNPO1-DT, ZNF584-DT, CD2AP-DT, MICOS10-DT, NIM1K-DT, THOC1-DT, METAP1-DT, CENPH-DT, STUB1-DT, RB1-DT, KBTBD6-DT, PCCA-DT, CTDP1-DT, DNAJA4-DT, HNRNPD-DT, TEC-DT, CCDC88C-DT, ADAMTS6-DT,
DYNLL2-DT, PLK4-DT, GOLPH3-DT, TMEM33-DT, STAG1-DT, PPM1K-DT, SEC61G-DT, VPS13C-DT, ING2-DT, IL10RB-DT, ZDHHC12-DT, CEBPA-DT, C1orf21-DT, MCPH1-DT, CSE1L-DT, PATJ-DT, PRDM5-DT, BLTP3B-DT, B4GAT1-DT, PRDM16-DT, EMSY-DT, PIGY-DT, ADGB-DT, PTPN23-DT, GARS1-DT,
CABP7-DT, SH3TC2-DT, CFAP20DC-DT, TAF12-DT, RNF32-DT, SCMH1-DT, RBM12B-DT, LETM1-DT, PCDH10-DT, MTMR12-DT, ACTN1-DT, BCAT1-DT, INSIG1-DT, GJD2-DT, PPM1B-DT, MMADHC-DT, GRHL2-DT, RSPH1-DT, SAT1-DT, ARSJ-DT, VSTM2B-DT, PRPF19-DT, KDM7A-DT, CLNK-DT, RABGAP1L-DT,
USP27X-DT, MED10-DT, ZKSCAN2-DT, RASSF3-AS1, CYP26C1-DT, IL6ST-DT, GAR1-DT, SPECC1-DT, OSER1-DT, PPP1R3B-DT, CHFR-DT, SLC30A6-DT, LGALSL-DT, PRKD3-DT, PI4K2B-DT, PRKACB-DT, GSC-DT, PARD3-DT, ERICH2-DT, RC3H1-DT, HK2-DT, RANBP3-DT, NSMCE1-DT, EFCAB6-DT, MTUS1-DT,
SMAD3-DT, PSMD7-DT, EOGT-DT, EN2-DT, IRX4-DT, MYH9-DT, ZNF84-DT, SLC2A1-DT, ADCY6-DT, ZFAND3-DT, CHKA-DT, MIF4GD-DT, OTULIN-DT, DEPDC1B-DT, TMEM128-DT, EOLA1-DT, C16orf95-DT, ECI2-DT, MARCHF6-DT, PPP1CB-DT, RRAGC-DT, POC5-DT, PRKAA1-DT, ANKH-DT, SPOPL-DT,
GUCY1B1-DT, OSMR-DT, VPS33B-DT, LRRC8C-DT, RPAP3-DT, EPB41L4A-DT, URB1-DT, WDR5-DT, LEMD1-DT, TNFRSF10A-DT, CNTNAP5-DT, KDSR-DT, ADAMTS16-DT, ST8SIA5-DT, ARGLU1-DT, HCCS-DT, DNAH8-DT, MTA1-DT, PPP1R13B-DT, ITGB1-DT, CEP83-DT, PGM2-DT, MRPL20-DT, RNF180-DT, SAP30-DT,
SOCS3-DT, TCF12-DT, POLG-DT, NQO1-DT, NOVA1-DT, MROH2B-DT, CBARP-DT, TOMM20L-DT, GMDS-DT, TMEM263-DT, CDR2-DT, GPR176-DT, ARHGAP11A-DT, HAUS5-DT, AASDH-DT, PDCD6-DT, AFTPH-DT, CHD1-DT, PELP1-DT, ETNK1-DT, ILF3-DT, COPS8-DT, WASL-DT, ANKRD17-DT, GNB1-DT,
IBA57-DT, CFAP58-DT, PAQR5-DT, MANEA-DT, ANKRD31-DT, BEND7-DT, KAZALD1-DT, CLPTM1L-DT, CAV2-DT, JTB-DT, ZNF516-DT, DOCK7-DT, ZNF850-DT, FGGY-DT, TP53RK-DT, TWSG1-DT, JARID2-DT, CBR4-DT, TMEM14B-DT, METTL14-DT, C16orf46-DT, CNN3-DT, ZFP28-DT, ARNT2-DT, TTC32-DT,
ZRANB2-DT, UBL7-DT, LRRC3-DT, ATP10A-DT, TMEM41A-DT, RPL37A-DT, NDUFV1-DT, PPP2CA-DT, TTC12-DT, SNX30-DT, PDCD6IP-DT, CDC20-DT, C1QTNF3-DT, DPP4-DT, KCNC4-DT, MAP2K5-DT, SLC12A2-DT, NKX6-1-DT, YAE1-DT, APP-DT, PKD2L2-DT, DNAJB5-DT, YY1-DT, CFAP95-DT, LY6E-DT,
DIP2A-DT, RAI14-DT, CENATAC-DT, BAIAP2-DT, TERT-DT, GAS6-DT, EPM2A-DT, ARHGEF38-DT, LOC105377156, CPNE2-DT, RYR3-DT, PDE7A-DT, WDR11-DT, KDM2B-DT, PFKP-DT, MAP3K1-DT, RNPC3-DT, APPBP2-DT, PDGFA-DT, TOMM22-DT, GSK3B-DT, ZBTB24-DT, PTPRD-DT, KLF11-DT, KIF26A-DT,
SLC60A2-DT, NUDT16-DT, TMEM123-DT, LRP8-DT, ZFP69B-DT, PIN1-DT, ZFAND2A-DT, NRIP3-DT, SLC20A1-DT, TENT5C-DT, TSPAN5-DT, BTG2-DT, BMPR1B-DT, EDRF1-DT, ODC1-DT, WDR35-DT, HSPA5-DT, ANKRD13C-DT, TMEM269-DT, ICMT-DT, WDR5B-DT, RNFT1-DT, ICE1-DT, COL25A1-DT, ACSL1-DT,
SEPTIN7-DT, ZNF132-DT, ZNF594-DT, DENND6A-DT, USP46-DT, PIWIL2-DT, ZNF692-DT, NFE2L1-DT, LAPTM4A-DT, ZCCHC14-DT, PAXIP1-DT, COX10-DT, USP53-DT, ITPR1-DT, NRXN1-DT, ARFGEF1-DT, PNRC1-DT, NCK1-DT, AKAP1-DT, WDTC1-DT, TMEM132E-DT, ATP6V0D1-DT, MLF1-DT, TNKS2-DT, FN1-DT,
NEK2-DT, TMEM252-DT, C2orf49-DT, MAGOH-DT, LRFN5-DT, IKBKB-DT, MAEA-DT, SPAG16-DT, ERRFI1-DT, ZNF747-DT, DPY19L3-DT, ZNF222-DT, CHKB-DT, MARCHF10-DT, MRPS30-DT, DCXR-DT, MSL3-DT, ARHGAP11B-DT, PCMTD1-DT, FAM81B-DT, CEP72-DT, RNF212-DT, HEATR5A-DT, STK32B-DT, MAN2A1-DT,
UBE2H-DT, SETBP1-DT, GOSR2-DT, TMCC1-DT, TMEM18-DT, AHI1-DT, NUP93-DT, MARCHF3-DT, RELA-DT, SMG1-DT, CAPSL-DT, ZFP3-DT, CHUK-DT, NECTIN1-DT, TNRC6B-DT, ADM-DT, TOLLIP-DT, CTBP1-DT, SEPTIN9-DT, RCAN2-DT, ITPRID2-DT, ENTPD4-DT, TMEM167B-DT, MFF-DT, PHLDA1-DT,
WAPL-DT, PRICKLE2-DT, RWDD3-DT, MSRA-DT, EIF5-DT, BRINP3-DT, FAM174A-DT, LARP4B-DT, SF1-DT, WDR19-DT, COX18-DT, EOLA2-DT, HOMER1-DT, PAPOLA-DT, GPBP1-DT, ANKHD1-DT, EIF3J-DT, LRRK2-DT, SEPSECS-DT, DHX33-DT, ZC3H18-DT, IRF2-DT, RSL1D1-DT, ACE2-DT, UCHL1-DT,
GPR155-DT, LYPLAL1-DT, ZNF496-DT, CCDC15-DT, TMEM242-DT, UBA6-DT, PCNX4-DT, UQCRFS1-DT, RGPD4-DT, H2AZ1-DT, HMGCS1-DT, FLVCR1-DT, DNAJC3-DT, E2F5-DT, TMEM30A-DT, LRRC8D-DT, EXO5-DT, ZNF426-DT, ZMPSTE24-DT, CARHSP1-DT, NUP133-DT, COL6A2-DT, LRIG2-DT, STAM-DT, COMMD8-DT,
RGS12-DT, PRKCZ-DT, CEP192-DT, RPP38-DT, PORCN-DT, DCAF8-DT, CZIB-DT, FZD4-DT, ZSWIM6-DT, MAP4K3-DT, TTC14-DT, TARS1-DT, STK4-DT, MICALL2-DT, JUN-DT, ZNF25-DT, MPHOSPH6-DT, DOCK9-DT, ST3GAL1-DT, ERBIN-DT, PPP3CA-DT, AJUBA-DT, KLHL7-DT, FRG1-DT, SNX7-DT,
CCDC112-DT, IDH2-DT, NETO1-DT, TRMT61A-DT, MEGF10-DT, RPS21-DT, PRDM10-DT, EPCAM-DT, LMX1B-DT, NDUFA6-DT, ARL14EP-DT, POU2F1-DT, APCDD1L-DT, MAPK6-DT, KLF2-DT, R3HDM2-DT, CNNM3-DT, CNOT6L-DT, SLC17A6-DT, BTG1-DT, YPEL3-DT, NIPAL4-DT, FTMT-DT, ZNF691-DT, TWF2-DT,
ANKRD44-DT, MAGEA3-DT, DYNC1LI2-DT, NR3C2-DT, NUDT19-DT, ATP6AP1-DT, SNRPF-DT, PIK3R5-DT, FRYL-DT, MVP-DT, PPP4R3B-DT, MPP7-DT, ABCF1-DT, MAD2L1-DT, SND1-DT, ZNF567-DT, RRS1-DT, ZNF470-DT, ACAD9-DT, PTPRT-DT, RASSF10-DT, RBM33-DT, DDHD1-DT, MED28-DT, CDC37L1-DT,
DMXL1-DT, SEPTIN11-DT, TLE1-DT, PIK3CA-DT, ME3-DT, DNAJA2-DT, CCNI-DT, RUSF1-DT, COPB2-DT, FHIP1A-DT, GNA15-DT, BBS7-DT, PDS5B-DT, SLCO6A1-DT, VPS11-DT, TMEM109-DT, CIBAR1-DT, MAP3K2-DT, NUP50-DT, DDR1-DT, C5orf15-DT, VPS39-DT, EIF2B5-DT, CCNO-DT, VASH1-DT,
FAM193B-DT, GREB1L-DT, CHIC2-DT, KDM5D-DT, ISL1-DT, CTDSPL2-DT, ATP8A1-DT, SMC2-DT, H3-3A-DT, ZNF8-DT, AGA-DT, LOC100507250, TMEM161B-DT, MIOS-DT, EDIL3-DT, DPP3-DT, PATL1-DT, CRIM1-DT, SUCLG2-DT, RFX3-DT, PKNOX2-DT, FBN1-DT, ZNF582-DT, PGLS-DT, NOL4L-DT,
CTTN-DT, LHX1-DT, RAB28-DT, S1PR1-DT, CAPN10-DT, CD2BP2-DT, ASXL3-DT, ANK3-DT, DAP-DT, MAP3K9-DT, FAM151B-DT, DHCR7-DT, CSTF3-DT, CKAP2-DT, NUP54-DT, KPNB1-DT, GNAO1-DT, SUGT1-DT, CSGALNACT2-DT, FCHO2-DT, CLSPN-DT, TIMMDC1-DT, EIF2AK3-DT, TFPI2-DT, CACNG2-DT,
RPL34-DT, STX5-DT, MAN1B1-DT, BUD13-DT, ARAP3-DT, PRPF39-DT, NIPBL-DT, OXA1L-DT, MYO1D-DT, HPF1-DT, CABP1-DT, HEATR6-DT, DGAT2-DT, MRFAP1L1-DT, RAB30-DT, PSMD14-DT, COQ7-DT, ZNF454-DT, GAPDH-DT, USP38-DT, PPM1J-DT, FBXO38-DT, KLF9-DT, SRP14-DT, CPEB2-DT,
MARCHF11-DT

Long non-coding RNAs with non-systematic symbols (529):
AATBC, ADIPINT, AIRN, AMANZI, APPAT, APRG1, APTR, ARIH2OS, ARLNC1, ARNILA, ASMER1, ASMER2, ASTILCS, ATP11AUN, ATXN8OS, BALR6, BANCR, BCAR4, BCYRN1, BETALINC1, BGLT3, BISPR, BLACE, BMNCR, BNAT1,
BPESC1, CACSTL1, CAHM, CARINH, CARMAL, CARMN, CASC11, CASC15, CASC16, CASC17, CASC18, CASC19, CASC2, CASC20, CASC21, CASC22, CASC23, CASC6, CASC8, CASC9, CATED, CBSLR, CCAT1, CCAT2, CCDC140,
CCDC26, CCDST, CCEPR, CCR5AS, CDRT3, CDRT7, CDRT8, CECR3, CECR7, CECR9, CEDORA, CERNA1, CERNA2, CERNA3, CEROX1, CHAER1, CHASERR, CHILL1, CHROMR, CISTR, CLLU1, CLMAT3, COLCA1, COMETT, COPDA1,
COPG2IT1, COSMOC, CPMER, CRMA, CRNDE, CT62, CT66, CT69, CT70, CT75, CYKILR, CYTOR, DACOR1, DAGARR, DALIR, DANCR, DANT1, DANT2, DBET, DDX3ILA1, DELEC1, DGCR11, DGCR5, DINOL, DIO3OS,
DIRC1, DIRC3, DISC1FP1, DISC2, DLEU1, DLEU2, DLEU2L, DNM3OS, DRAIC, DSCAS, DSCR10, DSCR4, DSCR8, DSCR9, DUBR, EGILA, EGOT, ELDR, EMICERI, EMSLR, EMX2OS, ENEMAL, EPCART, EPIC1, EPIST,
ERICD, ERLNC1, ESRG, EUDAL, EWSAT1, FALEC, FENDRR, FERRISR, FILNC1, FIRRE, FLICR, FOXCUT, FPASL, FRGCA, FTX, GACAT1, GACAT2, GACAT3, GAPLINC, GAS1RR, GAS5, GASAL1, GAU1, GCASPC, GCAWKR,
GCSIR, GHET1, GHRLOS, GIHCG, GIRGL, GLIDR, GLTC1, GPRACR, GRASLND, GSCAR, GSEC, GTSCR1, H19, HAFML, HAGLR, HAGLROS, HAR1A, HAR1B, HCCAT5, HCG11, HCG14, HCG15, HCG18, HCG20, HCG21,
HCG22, HCG23, HCG24, HCG25, HCG26, HCG27, HCG4, HCG4B, HCG9, HCP5, HCP5B, HEIH, HELLPAR, HEPFAL, HISLA, HLMR1, HOTAIR, HOTAIRM1, HOTTIP, HPYR1, HRDAL, HSALR1, HULC, HUPCOS, HYMAI,
IADEN, IATPR, INCR1, INE1, INE2, INKILN, IPAN, IRAIN, IUR1, JADRR, JPX, KAAG1, KCNQ1DN, KCNQ1OT1, KDNBY, KIAA0087, KILH, LALTOP, LARRPM, LASTR, LCAL1, LCDR, LCIIAR, LEISA1, LERFS,
LETR1, LIMASI, LINC-ADAIN, LINC-PINT, LINC-ROR, LINCADL, LINCMD1, LINP1, LIRIL2R, LITATS1, LIVAR, LMO7DN, LNC-LBCS, LNC-RHL1, LNC-WAL, LNCARGI, LNCAROD, LNCARSR, LNCATV, LNCBRM, LNCDAT, LNCEGFL7OS, LNCHR1, LNCMB1, LNCMB2,
LNCMB3, LNCNEF, LNCOB1, LNCOC1, LNCOG, LNCPNKY, LNCPOIR, LNCPRESS1, LNCPRESS2, LNCPTCTS, LNCR-SMAL, LNCRI, LNCRMP, LNCRNA-ATB, LNCRNA-IUR, LNCROPM, LNCSRLR, LNCTAM34A, LNCTSI, LNMICC, LNPPS, LNROP, LOH12CR2, LOHAN2, LOLI1,
LROMI1, LSINCT5, LUADT1, LUARIS, LUCAT1, LUNAR1, MACORIS, MAFTRR, MAHAC, MAILR, MALAT1, MALINC1, MALNC, MANCR, MDS2, MEG3, MEG9, MESTIT1, MHENCR, MHRT, MIAT, MIATNB, MILIP, MIMT1, MINCR,
MITA1, MROCKI, MT-LIPCAR, MYCNUT, MYHAS, MYOPARR, MYOSLID, MYRACL, MYREM, NALT1, NAMA, NBAT1, NBR2, NCAL1, NCRUPAR, NEAT1, NHEG1, NHIP, NIHCOLE, NKILA, NORAD, NR4A1AS, NRAD1, NRAL, NRAV,
NRIR, NRON, NTRAS, NXTAR, OLMALINC, OVAAL, PACERR, PANCR, PANDAR, PANTR1, PARAIL, PARAL1, PART1, PARTICL, PAUPAR, PCA3, PCAT1, PCAT14, PCAT18, PCAT19, PCAT2, PCAT29, PCAT4, PCAT5, PCAT6,
PCAT7, PCGEM1, PCHILR, PCOTH, PCSEAT, PDGFDDN, PEARL1, PEG13, PELATON, PICART1, PICSAR, PINCR, PIRAT1, PISRT1, PKMYT1AR, PLAC4, PLCL2UT, PLUT, PMAR72, PNCRNA-D, PRADX, PRAL, PRANCR, PRECSIT, PRINS,
PRNCR1, PRNT, PRORY, PRR34, PSLNR, PSORS1C3, PTCSC1, PTCSC2, PTCSC3, PURPL, PVT1, PWAR1, PWAR4, PWAR5, PWAR6, PWARSN, PWRN1, PWRN2, PWRN3, PWRN4, QKILA, RBAKDN, RBFADN, RCAN3AS, RDUR,
RENO1, RFPL1S, RFPL3S, RMEL3, RMST, RN7SK, RN7SL1, RN7SL2, RN7SL3, ROCR, SALRNA1, SALRNA2, SALRNA3, SAMMSON, SCAANT1, SCAT1, SCAT2, SCAT8, SCDAL, SCHLAP1, SCIRT, SCREEM1, SENCR, SFSPAT, SFTA1P,
SILC1, SIMALR, SIRLNT, SLEAR, SMANTIS, SMASR, SMCR2, SMCR5, SMILR, SOCAR, SPATA41, SPATA42, SPATA8, ST20, SUNO1, SWINGN, SYNAGE, TALAM1, TANAR, TARID, TBILA, TCL6, TDRG1, TERC, TERLR1,
TESHL, TEX41, TGILR, TH2LCRR, THORLNC, THRIL, TIALD, TILAM, TILRLS, TLX1NB, TMEM105, TMZR1, TNRC17, TODL, TP53COR1, TP53TG1, TRCR1, TRERNA1, TRIB1AL, TRIDDENT, TRINGS, TSIX, TSNAX-DT, TTTY1, TTTY10,
TTTY11, TTTY12, TTTY13, TTTY14, TTTY15, TTTY16, TTTY17A, TTTY17B, TTTY17C, TTTY18, TTTY19, TTTY1B, TTTY2, TTTY20, TTTY22, TTTY23, TTTY23B, TTTY2B, TTTY3, TTTY3B, TTTY4, TTTY4B, TTTY4C, TTTY5, TTTY6,
TTTY6B, TTTY7, TTTY7B, TTTY8, TTTY8B, TTTY9A, TTTY9B, TUSC7, TUSC8, TYMSOS, UCA1, UICLM, UMLILO, VESTAR, VHRT, VILMIR, WAKMAR1, WAKMAR2, WASIR1, WASIR2, WSPAR, XACT, XIST, YAM1, ZEBTR,
ZFAS1, ZNF24TR, ZNF473CR, ZNNT1

Long non-coding RNAs with FAM root symbol (FAM) (101):
FAM106A, FAM106B, FAM106C, FAM138A, FAM138B, FAM138C, FAM138D, FAM138E, FAM138F, FAM157A, FAM157B, FAM157C, FAM157D, FAM182A, FAM182B, FAM197Y2, FAM197Y3, FAM197Y4, FAM197Y5, FAM197Y6, FAM197Y7, FAM197Y8, FAM197Y9, FAM201A, FAM201B,
FAM215A, FAM215B, FAM218A, FAM223A, FAM223B, FAM224A, FAM224B, FAM225A, FAM225B, FAM226A, FAM226B, FAM230A, FAM230B, FAM230C, FAM230D, FAM230E, FAM230F, FAM230G, FAM230H, FAM230I, FAM230J, FAM238A, FAM238B, FAM238C, FAM239C,
FAM242A, FAM242B, FAM242C, FAM242D, FAM242E, FAM242F, FAM245A, FAM245B, FAM247A, FAM247B, FAM247C, FAM247D, FAM27B, FAM27C, FAM27D1, FAM27E2, FAM27E3, FAM27E4, FAM27E5, FAM30A, FAM30B, FAM30C, FAM41AY1, FAM41AY2, FAM41C,
FAM66A, FAM66B, FAM66C, FAM66D, FAM66E, FAM74A1, FAM74A3, FAM74A4, FAM74A6, FAM74A7, FAM85A, FAM85B, FAM87A, FAM87B, FAM88B, FAM88C, FAM88D, FAM88E, FAM88F, FAM95A, FAM95B1, FAM95C, FAM99A, FAM99B, ZNF839P2,
ZNF839P3
